Compound: DBZ
Species: Homo sapiens
Database: Probes & Drugs

Targets (6):
- APH1A (aph-1A gamma-secretase subunit): cellular pActivity 8.56
- PSENEN (presenilin enhancer, gamma-secretase subunit): cellular pActivity 8.56
- PSEN1 (presenilin 1): cellular pActivity 8.56
- PSEN2 (presenilin 2): cellular pActivity 8.56
- NCSTN (nicastrin): cellular pActivity 8.56
- APH1B (aph-1B gamma-secretase subunit): cellular pActivity 8.56
